Organism: Homo sapiens
Source: Probes & Drugs

Targets (9):
- CYP2C8 (cytochrome P450 family 2 subfamily C member 8): biochemical pActivity 5.02
- APH1A (aph-1A gamma-secretase subunit): cellular pActivity 7.4
- PSENEN (presenilin enhancer, gamma-secretase subunit): cellular pActivity 7.4
- PSEN1 (presenilin 1): cellular pActivity 7.4
- CYP2C9 (cytochrome P450 family 2 subfamily C member 9): biochemical pActivity 4.6
- PSEN2 (presenilin 2): cellular pActivity 7.4
- APH1B (aph-1B gamma-secretase subunit): cellular pActivity 7.4
- NCSTN (nicastrin): cellular pActivity 7.4
- CYP2C19 (cytochrome P450 family 2 subfamily C member 19): biochemical pActivity 4.44

Compound: BI-1408
